Gene set: pontine hindbrain
Species: Mus musculus
Database: Enrichr library Allen Brain Atlas
Set type: genes expressed above or below the brain average in a brain structure
Resource: http://www.brain-map.org/

Up-regulated or higher (301):
A1bg, Abca7, Abhd11, Abhd3, Abraxas2, Acrbp, Adamdec1, Adamts14, Adamts2, Adamtsl3, Adamtsl5, Agpat3, Aldh16a1, Allc, Ank1, Ankrd35, Anln, Anxa4, Anxa5, Anxa9, Ap3s2, Apba1, APOBEC3B, Atmin, Atp5pf,
Atpsckmt, Blmh, Bpifb1, Bpifc, Btn1a1, C10ORF88, C14ORF37, C1ORF233, C1ORF74, C2ORF42, Ca7, Cabp7, Cacng1, Capn1, Card9, Carns1, Cass4, Cast, Cdc42bpg, Cdca7, Cdh23, Cdh3, Cdk1, Cdk2ap1, Cdx4,
Cenpq, Cep70, Cgnl1, Cgrrf1, Clca2, Cldn2, Clrn3, Col27a1, Coq7, Cpa1, Crebzf, Crip3, Crot, CST9L, Cstb, Cyp27a1, Daam2, DAZ2, Dbx1, Ddt, Ddx59, Dennd2c, Deptor, Dmp1, Dmrt3,
Dnlz, Dppa4, Egf, Eif5a2, Elf4, Elmo3, Elof1, Emilin2, Emp3, Emx2, Entpd3, Erich1, Ermp1, Esrrb, Esrrg, Esyt1, Ethe1, Etv6, Evpl, Fabp3, Fbln7, Fbxl21, Fbxo32, Fbxo40, Fermt3,
Fes, Fgfr1, Fkbp11, Fkbp7, Fndc8, Fnta, Folr1, Foxd4, Frg1, Frs3, Fstl1, Ggct, Gjb1, Gldn, Glp1r, Glra4, Glrx5, Gls, Gltp, Glud1, Gmps, Gpha2, Gpr119, Gpr137, Gpx6,
Grhpr, Gsdme, Gsta3, Hdx, Helq, Hgsnat, Hif3a, Hmga1, Hoxb13, Hsd17b2, Hsd17b7, Impa2, Impg1, Inhbb, Insl5, Insl6, Ints9, Irx2, Itgb5, Kank4, Kcnj13, Kcnq4, Kctd9, Kera, KIAA1614,
Kif12, Kif5b, Klkb1, Krt16, Lama1, Ldlrap1, Lias, Lif, Liph, Lmod2, Lrrc27, Lrrc34, Lrrc49, Marchf2, Matn1, Mfsd6l, Mrap2, Mrpl47, Ms4a5, Mthfd1l, Mto1, Myo1c, Myom3, Nacc2, Neu2,
Nherf2, Nhlrc1, Nipbl, Myc, Oma1, Osbpl6, Osgin1, P2rx6, P2ry2, Pacsin2, Panx2, Pcbp3, Pdcd1, Pdgfrl, Pdlim2, Peli3, Pex14, Pfkfb2, Pgghg, Pglyrp2, Pgm3, Phldb2, Phospho2, Pirb, Pknox1,
Pla2g4a, Plcd4, Pld1, Plekhf2, Plg, Pold2, Pomc, Ppcs, Ppip5k2, Ppl, Prmt3, Prr5, Prr5l, Qprt, Rab30, Rassf6, Renbp, Rhog, Rassf4, Rinl, Rnaseh2a, Rnf115, Rnf152, Rorc, Rpgrip1l,
Rtel1, Rtn2, Ryk, S100a16, S100b, Sec13, Sec24a, Sectm1b, Sema3e, Sema7a, Senp5, Spp1, Sgpp2, Shroom1, Sipa1l2, Sla2, Slc17a2, Slc25a31, Slc36a4, Slc38a4, Slc39a14, Slc45a3, Slc4a2, Slc6a12, Sostdc1,
Spag1, Spr, Sprr3, Sptlc3, St6galnac4, Stambpl1, Steap4, Stk11ip, Stk24, Stk3, Surf2, Sytl4, Taf13, Taf5, Tas1r1, TAS2R7, Tbc1d2b, Tbc1d4, Tbrg4, Tbxas1, Tff3, Tfpi2, Timm50, Tll1, Tmcc2,
Tmem125, Tmem207, Tmem38b, Tnn, Tonsl, TP53BP2, TPD52L3, Tsen54, Tsfm, Ttc9c, Tubb4a, Ublcp1, Unc5cl, Upf2, Upk1b, Usp39, Vars1, Wee2, Yif1a, Zfand2a, Zfp217, Zfp521, Zfyve19, ZNF384, ZNF764,
Zyx

Down-regulated or lower (300):
Acvr1b, Adgrl3, Agap2, Ajap1, Ankra2, Anks1b, Ap3d1, Ap3m2, Ar, Arhgef17, Arl4a, Astn1, Atp2b4, Atp8a1, Atxn1, Auts2, Brd9, Btg2, C15ORF41, C1ORF95, C1qc, C1qtnf4, C4ORF29, C9ORF142, Ca11,
Hpca, Cacna1g, Cacna1h, Cacna2d1, Cadps2, Calb1, Camk2a, Capn10, Casd1, Ccdc82, Cdh10, Cdh11, Cdk5r1, Celf3, Chrm1, Cnbp, Cnot3, Col25a1, Col4a1, Cpne5, Cpne7, Cpsf7, Crocc, Csf3r, Csmd1,
Csmd3, Csrnp3, Ctnnb1, Ctnnd2, Ctxn1, Cxadr, Cxcl14, Cyp46a1, Dagla, Dbn1, Ddost, Ddx17, Dgcr8, Dgkb, Disp3, Dlg2, Dlg4, Dlk2, Dlx6, Doc2b, Dpp10, Dscaml1, Dtx3, E2f5, Eid1,
Elmo2, Epha4, Erc2, Ereg, Fam120c, Fat3, Fbxl3, Flrt3, Fxn, Fxyd6, Fxyd7, Fyn, Gabbr1, Gabra4, Gabrb1, Gad1, Gap43, Gas7, Gldc, Glipr1l2, Gnai1, Gnai2, Gnb4, Gng2, Golm2,
Gpi1, Gpm6a, Gpr146, Gpr162, Gpr17, Gpr26, Gpr83, Gprasp1, Gria1, Gria2, Grid1, Grik2, Grik5, Grk3, Grm7, H2ac4, Hes5, HIST1H2BO, Hmgn1, Hnrnpl, Hpcal4, Hrh3, Igsf8, Il10rb, Il1rapl1,
Il22ra1, Itm2c, Iyd, Jph4, Kalrn, Kcnb1, Kcnip2, Kcnn3, Kcnt2, Khdrbs2, KIAA1024L, Kif24, Krabd3, Kri1, Lca5, Ldha, Lhfpl2, Limd2, Lmtk3, LOC728392, Lratd1, Lrfn5, Lrrc7, Luc7l2, Ly6h,
Lypd1, Lypd6, Maged1, Man1a, Map2k1, Mbd6, Mboat7, Mcfd2, Mef2c, METTL2A, Mmp16, Mmp17, Morf4l2, Mpp2, Mpzl1, Mras, Mtch1, Ncoa5, Necab1, Nedd4l, Nell2, Nktr, Nlgn2, Nlgn3, Nnat,
Nos3, Npas2, Nptx2, Npy, Npy1r, Nr1i2, Nrxn1, Ntrk2, Nxph1, Ogfod1, Optc, Pabpn1, Pacs1, Parp8, Pcdh17, Pcdh18, Pcdh19, Pcdh20, Pcdha11, Pcdha4, Pcdha5, Pcdha9, Pcdhga10, Pcdhga11, Pcdhga12,
Pcdhga8, Pcdhga9, Pcdhgc4, Pcmtd2, Pcsk2, Pde7b, Pdgfra, Pea15a, Pgrmc1, Phc1, Pisd, Plcb1, Plcd3, Ppic, Ppp1r14c, Ppp2cb, Prkcg, Psme1, Ptbp1, Ptpn2, Ptpro, Pum2, Qpctl, Rab21, Rab3c,
Ralyl, Rapgefl1, Rarg, Rasal1, Rbm5, Rc3h1, Rcan1, Rcn1, Retreg2, Rgma, Rims3, Rnf114, Rnf215, Rxfp3, S100pbp, Safb, Sbf2, Scn2a, Scn3b, Sec61a1, Serp2, Sez6l, Sfpq, Shisa7, Sirpa, Slc1a3,
Slc24a3, Slc2a13, Slc36a2, Slc6a1, Slitrk1, Smarca1, Snx15, Sox12, Sox2, Sp4, Spock3, Sprn, Srsf11, St14, St8sia3, Stk32c, Syngap1, Synpr, Syt10, Syt16, Syt5, Tef, Tial1, Timp2, Tmem91,
Tnfaip6, Tnrc6b, Tnrc6c, Tob1, Tsnax, Ttyh3, Tub, Tusc3, Unc5d, Unk, Usp27x, Usp30, Vps33a, Zdhhc14, Zfp207, Zfp445, Zfp512b, Zfp57, Zfp608, Zmym3, Zmym5, Zmym6, ZNF3, ZNF483
